# GO0006355 regulation of transcription dna dependent

Organism: Homo sapiens
Source: miEAA, miRWalk GO mature

microRNAs (280):
hsa-miR-199b-5p, hsa-miR-30c-5p, hsa-miR-345-5p, hsa-miR-935, hsa-miR-10a-5p, hsa-miR-27b-3p, hsa-miR-99b-5p, hsa-miR-1285-3p, hsa-mir-31, hsa-miR-181d-5p, hsa-miR-378a-5p, hsa-miR-195-5p, hsa-miR-20b-5p, hsa-miR-1914-5p, hsa-miR-1260b, hsa-miR-744-3p, hsa-miR-424-5p, hsa-miR-18b-5p, hsa-miR-542-5p, hsa-miR-501-5p, hsa-miR-100-5p, hsa-miR-425-3p, hsa-miR-522-3p, hsa-miR-320c, hsa-miR-421,
hsa-miR-145-5p, hsa-miR-130b-5p, hsa-miR-132-3p, hsa-miR-129-5p, hsa-miR-138-5p, hsa-miR-140-3p, hsa-miR-760, hsa-miR-9-5p, hsa-miR-550a-3p, hsa-miR-3177-3p, hsa-miR-24-3p, hsa-miR-203a-3p, hsa-miR-130b-3p, hsa-miR-185-3p, hsa-miR-15a-5p, hsa-miR-330-3p, hsa-miR-129-2-3p, hsa-miR-1296-5p, hsa-miR-590-3p, hsa-miR-339-5p, hsa-miR-92b-3p, hsa-miR-212-3p, hsa-miR-328-3p, hsa-miR-423-5p, hsa-miR-20a-5p,
hsa-miR-151a-3p, hsa-miR-149-3p, hsa-miR-218-5p, hsa-miR-139-5p, hsa-miR-18a-5p, hsa-miR-342-5p, hsa-let-7a-5p, hsa-miR-101-3p, hsa-miR-34c-5p, hsa-let-7f-5p, hsa-miR-519c-3p, hsa-miR-128-3p, hsa-miR-18a-3p, hsa-miR-324-3p, hsa-miR-21-5p, hsa-miR-652-3p, hsa-miR-628-3p, hsa-miR-1260a, hsa-miR-200c-3p, hsa-miR-1292-5p, hsa-miR-25-3p, hsa-miR-193b-3p, hsa-miR-19a-3p, hsa-miR-142-3p, hsa-miR-191-3p,
hsa-let-7d-5p, hsa-miR-199a-5p, hsa-miR-7-1-3p, hsa-miR-191-5p, hsa-miR-484, hsa-miR-449a, hsa-miR-30a-3p, hsa-miR-33a-5p, hsa-miR-16-5p, hsa-miR-141-3p, hsa-miR-186-5p, hsa-miR-376a-5p, hsa-miR-1236-3p, hsa-miR-505-5p, hsa-miR-1250-5p, hsa-miR-335-5p, hsa-miR-30b-3p, hsa-miR-708-5p, hsa-let-7c-5p, hsa-miR-608, hsa-let-7b, hsa-miR-374a-5p, hsa-miR-454-3p, hsa-miR-15b-5p, hsa-miR-204-5p,
hsa-miR-548b-3p, hsa-miR-941, hsa-miR-625-5p, hsa-miR-148b-3p, hsa-miR-205-5p, hsa-miR-548aa, hsa-miR-1224-3p, hsa-miR-133b, hsa-miR-455-3p, hsa-miR-34b-3p, hsa-miR-877-3p, hsa-miR-30a-5p, hsa-miR-3176, hsa-miR-28-5p, hsa-miR-182-5p, hsa-miR-9-3p, hsa-miR-133a-3p, hsa-miR-340-3p, hsa-miR-17-5p, hsa-miR-215-5p, hsa-miR-429, hsa-miR-216b-5p, hsa-miR-532-5p, hsa-miR-370-3p, hsa-miR-485-3p,
hsa-miR-197-3p, hsa-miR-184, hsa-miR-23b-3p, hsa-miR-324-5p, hsa-miR-223-3p, hsa-miR-125b-5p, hsa-miR-210-3p, hsa-miR-500a-5p, hsa-miR-106b-5p, hsa-let-7g-5p, hsa-miR-744-5p, hsa-let-7g-3p, hsa-miR-224-5p, hsa-miR-206, hsa-miR-375-3p, hsa-miR-380-5p, hsa-miR-1226-3p, hsa-miR-4324, hsa-miR-30c-2-3p, hsa-miR-99b-3p, hsa-miR-22-3p, hsa-let-7a-3p, hsa-miR-30c-1-3p, hsa-miR-185-5p, hsa-miR-615-3p,
hsa-miR-320b, hsa-miR-374b-5p, hsa-miR-1229-3p, hsa-miR-92a-3p, hsa-miR-29b-3p, hsa-miR-337-3p, hsa-miR-146a-5p, hsa-miR-196a-5p, hsa-miR-125b-2-3p, hsa-miR-340-5p, hsa-miR-423-3p, hsa-miR-424-3p, hsa-miR-192-5p, hsa-miR-577, hsa-miR-376a-3p, hsa-miR-320a-3p, hsa-miR-19b-3p, hsa-miR-296-3p, hsa-miR-181a-3p, hsa-miR-31-5p, hsa-miR-27a-3p, hsa-miR-98-5p, hsa-miR-612, hsa-miR-940, hsa-miR-200b-3p,
hsa-miR-143-3p, hsa-let-7c, hsa-miR-152-3p, hsa-miR-221-3p, hsa-miR-181c-5p, hsa-miR-15a-3p, hsa-miR-99a-5p, hsa-miR-21-3p, hsa-miR-346, hsa-miR-217-5p, hsa-let-7e-5p, hsa-miR-124-3p, hsa-miR-198, hsa-miR-425-5p, hsa-miR-342-3p, hsa-miR-106b-3p, hsa-miR-1-3p, hsa-miR-181a-5p, hsa-miR-326, hsa-miR-302c-3p, hsa-miR-766-3p, hsa-miR-150-5p, hsa-let-7d-3p, hsa-miR-26b-5p, hsa-miR-107,
hsa-miR-409-3p, hsa-miR-3909, hsa-miR-3200-3p, hsa-miR-362-5p, hsa-miR-494-3p, hsa-miR-30e-5p, hsa-miR-200a-3p, hsa-miR-30e-3p, hsa-miR-373-3p, hsa-let-7b-5p, hsa-miR-125a-5p, hsa-miR-34a-5p, hsa-miR-148a-3p, hsa-miR-30b-5p, hsa-miR-10b-5p, hsa-miR-183-5p, hsa-miR-605-5p, hsa-miR-96-5p, hsa-miR-30d-5p, hsa-miR-378a-3p, hsa-miR-146b-5p, hsa-miR-137-3p, hsa-miR-603, hsa-miR-615-5p, hsa-miR-361-5p,
hsa-miR-33b-5p, hsa-miR-769-3p, hsa-miR-7-5p, hsa-miR-93-5p, hsa-miR-214-3p, hsa-miR-34b-5p, hsa-miR-505-3p, hsa-miR-10a-3p, hsa-miR-155-5p, hsa-miR-23a-3p, hsa-miR-92b-5p, hsa-miR-485-5p, hsa-miR-504-5p, hsa-miR-450b-5p, hsa-miR-29c-3p, hsa-miR-503-5p, hsa-miR-361-3p, hsa-miR-134-5p, hsa-miR-103a-3p, hsa-miR-1307-3p, hsa-miR-196b-5p, hsa-miR-598-3p, hsa-miR-499a-5p, hsa-miR-122-5p, hsa-let-7e,
hsa-miR-93-3p, hsa-miR-194-5p, hsa-miR-497-5p, hsa-miR-877-5p, hsa-miR-301a-3p, hsa-miR-362-3p, hsa-miR-181b-5p, hsa-miR-331-3p, hsa-miR-1303, hsa-miR-151a-5p, hsa-miR-27b-5p, hsa-miR-106a-5p, hsa-miR-222-3p, hsa-miR-874-3p, hsa-miR-149-5p, hsa-miR-130a-3p, hsa-miR-29a-3p, hsa-miR-1180-3p, hsa-let-7g, hsa-miR-32-5p, hsa-miR-769-5p, hsa-miR-1301-3p, hsa-miR-17-3p, hsa-miR-199a-3p, hsa-miR-26a-5p,
hsa-miR-671-3p, hsa-miR-126-3p, hsa-miR-671-5p, hsa-miR-144-3p, hsa-miR-140-5p
